Organism: Sus scrofa
Source: Gene Ontology annotations
Aspect: molecular function
Evidence codes: IBA biological aspect of ancestor; IEA electronic annotation; ISS sequence or structural similarity

Genes annotated directly (2):
- SLC39A7 (solute carrier family 39 member 7): enables, IEA; ISS; IBA
- SLC30A5 (solute carrier family 30 member 5): enables, IEA; IBA

Genes annotated directly: enables, IEA (5):
SLC30A4, SLC39A9, TRPM7, SLC30A7, SLC30A6

Genes annotated directly: enables, IBA; IEA (9):
SLC39A11, SLC39A4, SLC39A1, SLC30A2, SLC39A5, SLC39A13, SLC39A2, SLC30A8, SLC39A10

Genes annotated directly: enables, IBA (4):
SLC39A14, SLC39A12, SLC39A8, SLC30A3

Further genes annotated to more specific terms (1):
SLC11A1

GO term: zinc ion transmembrane transporter activity
Enables the transfer of zinc (Zn) ions from one side of a membrane to the other.
Identifier: GO:0005385
Parent terms: is a transition metal ion transmembrane transporter activity
Child terms with annotated genes: zinc efflux transmembrane transporter activity (1); zinc:bicarbonate symporter activity (1); zinc:proton antiporter activity (3)
